embryonic lethal late emb WBPhenotype:0001020
Caenorhabditis elegans, WormEnrichr library RNAi Phenotypes WormBase 2018

Set type: genes associated with a phenotype

Genes (73):
- ints-8 (INTegrator complex Subunit homolog)
- rpb-7 (DNA-directed RNA polymerase II subunit RPB7)
- rsp-5 (putative splicing factor, arginine/serine-rich 5)
- rsp-6 (putative splicing factor, arginine/serine-rich 6)
- prp-4 (Pre-mRNA processing factor 4 (PRP4)-like domain-containing protein)
- rsp-1 (putative splicing factor, arginine/serine-rich 1)
- apg-1 (AP-1 complex subunit gamma)
- rsp-3 (putative splicing factor, arginine/serine-rich 3)
- pqn-96 (Prion-like-(Q/N-rich) domain-bearing protein 96)
- crn-1 (Flap endonuclease 1)
- tlf-1 (TATA box-binding protein-like 1)
- cpf-1 (Cleavage stimulation factor 50 kDa subunit)
- prp-17 (Pre-mRNA-processing factor 17)
- mfap-1 (Microfibrillar-associated protein 1)
- F33D11.10 (RNA helicase)
- ucr-2.2 (Peptidase M16 N-terminal domain-containing protein)
- pid-3 (Protein pid-3)
- pop-1 (Protein pop-1)
- Y54E10BL.1
- sqst-5 (ZZ-type domain-containing protein)
- rsp-2 (putative splicing factor, arginine/serine-rich 2)
- let-49 (Mediator of RNA polymerase II transcription subunit 7)
- pdi-2 (Protein disulfide-isomerase 2)
- mppa-1 (Mitochondrial-processing peptidase subunit alpha)
- rpb-3 (DNA-directed RNA polymerase RpoA/D/Rpb3-type domain-containing protein)
- mek-2 (Dual specificity mitogen-activated protein kinase kinase mek-2)
- rsr-1 (PWI domain-containing protein)
- Y54E10BR.2 (ADP-ribosylation factor-related protein 1)
- ints-1 (Integrator complex subunit 1 RPB2-binding domain-containing protein)
- mex-3 (Growth-regulating factor;K Homology domain-containing protein)
- lgg-2 (Protein lgg;Protein lgg-2)
- vab-10 (Calponin-homology (CH) domain-containing protein;GAR domain-containing protein;Microtubule-actin cross-linking factor 1;Nesprin-1;Spectrin beta chain)
- ints-4 (Integrator complex subunit 4/Protein SIEL C-terminal Ig-like domain-containing protein)
- let-504 (NF-kappa-B-activating protein C-terminal domain-containing protein)
- taf-5 (Transcription initiation factor TFIID subunit 5)
- srd-42 (Serpentine Receptor, class D (Delta))
- teg-4 (Splicing factor 3B subunit 3)
- ptr-2 (SSD domain-containing protein)
- rba-1 (putative histone-binding protein rba-1)
- hmp-2 (Armadillo/beta-catenin-like repeat protein;Beta-catenin-like protein hmp-2)
- cir-1 (CBF1-interacting co-repressor CIR N-terminal domain-containing protein)
- syf-1 (Pre-mRNA-splicing factor SYF1)
- ucr-1 (Cytochrome b-c1 complex subunit 1, mitochondrial;Peptidase M16 C-terminal domain-containing protein)
- F28C6.5 (Amelotin)
- let-526 (ARID domain-containing protein)
- taf-1 (Bromo domain-containing protein;Transcription initiation factor TFIID subunit 1)
- mag-1 (Protein mago nashi homolog)
- spt-16 (FACT complex subunit spt-16)
- rnp-4 (RNA-binding protein rnp-4)
- imb-3 (Importin N-terminal domain-containing protein)
- rbpl-1 (E3 ubiquitin-protein ligase RBBP6)
- mppb-1 (Mitochondrial-processing peptidase subunit beta)
- ekl-4 (DNA methyltransferase 1-associated protein 1)
- smo-1 (Small ubiquitin-related modifier)
- mcm-5 (DNA replication licensing factor mcm-5)
- lgg-1 (Protein lgg-1)
- rsp-4 (putative splicing factor, arginine/serine-rich 4)
- srz-4 (Serpentine Receptor, class Z)
- cdt-1 (CDT1 Geminin-binding domain-containing protein)
- hel-1 (Spliceosome RNA helicase DDX39B homolog)
- F28D9.4 (Transmembrane protein 242)
- wwp-1 (E3 ubiquitin-protein ligase wwp-1)
- lsy-22 (STI1 domain-containing protein)
- C36B1.14 (Cysteine-rich PDZ-binding protein)
- let-502 (Rho-associated protein kinase let-502)
- F31C3.6 (Shavenoid isoform B-like N-terminal domain-containing protein)
- ucr-2.1 (Peptidase_M16 domain-containing protein)
- cdc-5L (Cell division cycle 5-like protein)
- sys-1 (Beta-catenin homolog sys-1)
- ucr-2.3 (Peptidase M16 N-terminal domain-containing protein)
- psf-2 (putative DNA replication complex GINS protein PSF2)
- prp-31 (U4/U6 small nuclear ribonucleoprotein Prp31)
- eif-4A3 (RNA helicase)
